Organism: Canis lupus familiaris
Source: Gene Ontology annotations
Aspect: cellular component
Evidence codes: IBA biological aspect of ancestor; IEA electronic annotation

Genes annotated directly (3):
- ARHGAP25 (Rho GTPase activating protein 25): is active in, IBA | located in, IEA
- BIN2 (bridging integrator 2): colocalizes with, IBA; IEA | located in, IEA
- RAB11FIP2 (RAB11 family interacting protein 2): is active in, IBA | located in, IEA

Genes annotated directly: located in, IEA (16):
- MYO1G (myosin IG)
- ANXA1 (annexin A1)
- SH3BP1 (SH3 domain binding protein 1)
- SYT11 (synaptotagmin 11)
- QTRT1 (queuine tRNA-ribosyltransferase catalytic subunit 1)
- TNF (tumor necrosis factor)
- TLR4 (toll like receptor 4)
- AIF1 (allograft inflammatory factor 1)
- TICAM2 (toll like receptor adaptor molecule 2)
- MEGF10 (multiple EGF like domains 10)
- AIF1L (allograft inflammatory factor 1 like)
- PEAR1 (platelet endothelial aggregation receptor 1)
- RAB31 (RAB31, member RAS oncogene family)
- CDC42SE2 (CDC42 small effector 2)
- ADGRB1 (adhesion G protein-coupled receptor B1)
- CORO1A (coronin 1A)

GO term: phagocytic cup
An invagination of the cell membrane formed by an actin dependent process during phagocytosis. Following internalization it is converted into a phagosome.
Identifier: GO:0001891
Parent terms: is a cellular anatomical structure; part of plasma membrane
